Gene list: GOBP_NEGATIVE_REGULATION_OF_FATTY_ACID_BIOSYNTHETIC_PROCESS
Species: Mus musculus
Database: MSigDB 2026.2.Mm, GO biological process
Description: negative regulation of fatty acid biosynthetic process
Exact source: GO:0045717

Members (24):
- Acadl (acyl-Coenzyme A dehydrogenase, long-chain)
- Acadvl (acyl-Coenzyme A dehydrogenase, very long chain)
- Angptl4 (angiopoietin-like 4)
- Apoc1 (apolipoprotein C-I)
- Apoc3 (apolipoprotein C-III)
- Brca1 (breast cancer 1, early onset)
- Ceacam1 (CEA cell adhesion molecule 1)
- Ceacam2 (CEA cell adhesion molecule 2)
- Cop1 (COP1, E3 ubiquitin ligase)
- Cyp7a1 (cytochrome P450, family 7, subfamily a, polypeptide 1)
- Dcaf5 (DDB1 and CUL4 associated factor 5)
- Erlin1 (ER lipid raft associated 1)
- Erlin2 (ER lipid raft associated 2)
- Insig1 (insulin induced gene 1)
- Insig2 (insulin induced gene 2)
- Kat2b (K(lysine) acetyltransferase 2B)
- Kif12 (kinesin family member 12)
- Klhl25 (kelch-like 25)
- Pibf1 (progesterone immunomodulatory binding factor 1)
- Sirt1 (sirtuin 1)
- Sirt2 (sirtuin 2)
- Trib3 (tribbles pseudokinase 3)
- Ubr4 (ubiquitin protein ligase E3 component n-recognin 4)
- Wdtc1 (WD and tetratricopeptide repeats 1)
